microRNA set: NONMMUG005238
Species: Mus musculus
Database: miEAA, NPInter mature

microRNAs (3):
- mmu-miR-18b-5p
- mmu-miR-140-5p
- mmu-miR-18a-5p
